# hsa-circ-0016347

Organism: Homo sapiens
Source: miEAA, NPInter mature

microRNAs (1):
hsa-miR-214-5p
